regulation of organelle organization (GO:0033043)
Caenorhabditis elegans, WormEnrichr library GO Biological Process 2018

Set type: genes annotated to a Gene Ontology biological process

Genes (11):
- cnep-1 (CTD nuclear envelope phosphatase 1 homolog)
- drp-1 (Dynamin-1-like protein drp-1)
- gop-1 (Protein CLEC16A homolog)
- lpin-1 (LNS2/PITP domain-containing protein)
- miro-1 (Mitochondrial Rho GTPase 1)
- nepr-1 (Nuclear envelope phosphatase-regulatory subunit 1 homolog;Transmembrane protein 188)
- sar-1 (Small COPII coat GTPase SAR1)
- sec-12 (WD_REPEATS_REGION domain-containing protein)
- sec-23 (Protein transport protein SEC23)
- unc-15 (Paramyosin)
- unc-96 (CRE-UNC-96 protein)
